# membrane coat

Organism: Homo sapiens
Source: Harmonizome dataset COMPARTMENTS Curated Protein Localization Evidence Scores
Set type: cellular component
Association: protein-cellular component associations by integrating evidence from manual literature curation
Measurement: association by literature curation

Any of several different proteinaceous coats that can associate with membranes. Membrane coats include those formed by clathrin plus an adaptor complex, the COPI and COPII complexes, and possibly others. They are found associated with membranes on many vesicles as well as other membrane features such as pits and perhaps tubules. (Gene Ontology, GO_0030117)

Genes (78):
AP2S1, COPG2, SEC31A, SEC31B, TICAM2, CLTC, AP2M1, VMA21, AP2A1, CLTA, COPB2, COPZ2, COPZ1, AP5S1, SEC24C, NCALD, SEC24D, AP3S1, AP3S2, SCYL1, AFTPH, DIPK2A, AP5Z1, AP1G2, AP5M1,
TMED7, AP1S1, COPG1, AP1G1, ARCN1, AP3M2, ARL6, COPA, NECAP2, COPB1, AP2B1, TMED3, SYNRG, CLTB, COPE, AP4M1, AP1S2, SGIP1, PANK1, SEC23B, PICALM, DNM1, AP3B1, STON1-GTF2A1L, STON1,
AP1B1, AP3B2, SEC23A, AP1M1, AP1M2, AP4B1, IGF2R, AP3M1, CLTCL1, EPS15L1, DAB2, LRRN3, SNAP91, GGA2, GGA3, STON2, AP2A2, AP3D1, NECAP1, SEC24B, SEC24A, GTF2A1L, EPS15, SCLT1, EPN2,
AP4E1, AP1S3, GGA1
